Organism: Homo sapiens
Source: Probes & Drugs

Targets (40):
- TGFBR1 (transforming growth factor beta receptor 1): biochemical pActivity 5.48
- GAK (cyclin G associated kinase): biochemical pActivity 6.21
- IRAK4 (interleukin 1 receptor associated kinase 4): biochemical pActivity 5.93
- RIPK2 (receptor interacting serine/threonine kinase 2): biochemical pActivity 7.48
- FLT4 (fms related receptor tyrosine kinase 4): inhibitor
- MAP4K4 (mitogen-activated protein kinase kinase kinase kinase 4): biochemical pActivity 5.72
- EGFR (epidermal growth factor receptor): biochemical pActivity 7.42; cellular pActivity 9.52
- RET (ret proto-oncogene): biochemical pActivity 7.19
- MAP4K3 (mitogen-activated protein kinase kinase kinase kinase 3): biochemical pActivity 5.74
- EPHB2 (EPH receptor B2): biochemical pActivity 6.35
- EPHA2 (EPH receptor A2): biochemical pActivity 6.3
- MAPKAPK3 (MAPK activated protein kinase 3): biochemical pActivity 8.7
- ABL2 (ABL proto-oncogene 2, non-receptor tyrosine kinase): biochemical pActivity 6.2
- RIPK3 (receptor interacting serine/threonine kinase 3): biochemical pActivity 6.44
- KDR (kinase insert domain receptor): inhibitor
- LYN (LYN proto-oncogene, Src family tyrosine kinase): biochemical pActivity 5.95
- DDR1 (discoidin domain receptor tyrosine kinase 1): biochemical pActivity 7.14
- EPHA4 (EPH receptor A4): biochemical pActivity 6.36
- HCK (HCK proto-oncogene, Src family tyrosine kinase): biochemical pActivity 5.93
- MAPKAPK2 (MAPK activated protein kinase 2): biochemical pActivity 5.82
- BCR (BCR activator of RhoGEF and GTPase): biochemical pActivity 6.95
- DDR2 (discoidin domain receptor tyrosine kinase 2): biochemical pActivity 5.82
- EPHB4 (EPH receptor B4): inhibitor, modulator; biochemical pActivity 7.43; drug target
- LCK (LCK proto-oncogene, Src family tyrosine kinase): biochemical pActivity 6.68
- EPHB6 (EPH receptor B6): biochemical pActivity 6.59
- YES1 (YES proto-oncogene 1, Src family tyrosine kinase): biochemical pActivity 5.41
- EPHA7 (EPH receptor A7): biochemical pActivity 7.66
- FLT1 (fms related receptor tyrosine kinase 1): cellular pActivity 7.3
- EPHA1 (EPH receptor A1): biochemical pActivity 8.1
- MAP4K5 (mitogen-activated protein kinase kinase kinase kinase 5): biochemical pActivity 6.04
- SRC (SRC proto-oncogene, non-receptor tyrosine kinase): biochemical pActivity 5.95
- STK10 (serine/threonine kinase 10): biochemical pActivity 5.72
- PTK6 (protein tyrosine kinase 6): biochemical pActivity 6.76
- BTK (Bruton tyrosine kinase): biochemical pActivity 5.79
- ERBB2 (erb-b2 receptor tyrosine kinase 2): inhibitor
- MAP3K1 (mitogen-activated protein kinase kinase kinase 1): biochemical pActivity 5.76
- ABL1 (ABL proto-oncogene 1, non-receptor tyrosine kinase): biochemical pActivity 6.04
- SLK (STE20 like kinase): biochemical pActivity 5.47
- MAP2K5 (mitogen-activated protein kinase kinase 5): biochemical pActivity 4.18
- CSNK1E (casein kinase 1 epsilon): biochemical pActivity 5.99

Compound: TESEVATINIB
